Organism: Homo sapiens
Source: ChEA3 tissue library, muscle
Content: genes co-expressed with the factor in samples of this tissue

Co-expressed genes (300):
PHRF1, CTDP1, SART1, WDR81, TMPRSS9, ARHGEF18, DHX34, HGS, BRPF1, SELPLG, HMOX1, TECPR1, THOC6, BLTP2, SUPT6H, SUPT5H, EVC2, HMGXB3, PLCB3, BICD2, DNMT3L, DCTN1, BAIAP2, FZR1, TNK1,
FERMT3, SKIC2, RASA3, IMPDH1P10, UBTF, DNAJC5, TMEM95, CFAP144P1, STX4, BRD1, TAOK2, ZC3H4, SBF1, ARHGEF2, NPBWR1, EVC, TEX19, MICALL1, FAM53A, DAGLB, NCKAP5L, NHLH1, CHST3, GTF3C1, RP1-37N7.5,
ALOXE3, GIT1, LGI3, OC90, HCG4P8, RNASE10, EVPLL, MAD1L1, AXIN1, SCAF1, MPRIP, CEP170B, FBXL14, FMR1NB, LL0XNC01-16G2.1, HTR3C, RP11-505O17.1, HLA-G, LZTS2, DNAJC14, CRYBB2, CRYBA4, MYLKP1, RP11-529A4.12, ZNF668,
AP3D1, RPS5P7, OR7E35P, CABP2, CNOT12, PNPLA6, BCL2L1, PPM1F, ZC3H7B, GATAD2A, RP11-751L19.1, RTEL1, MBD1, TUBB8P7, GIP, PLA2G12B, TBC1D9B, DHDH, DMRTB1, KRTAP10-7, SLC66A1, NANOS2, TYK2, DBNL, CRLF2,
TIGD3, SMG6, PIEZO1, PLXNA1, CHRNA2, POR, XRCC6P1, HSPA6, RIPPLY1, TRIM26, AP000593.5, DBH, DDX54, FKBP15, SARDH, STK10, XPC, NF2, HSPD1P10, U82695.5, RNF216, MTSS2, INF2, CCDC9, LRP5,
BRD9, RP11-358N4.3, CNTROB, DEDD2, RANGAP1, LMF1, TBC1D16, PCNX3, TNS3, MICAL1, LSP1, SEC24C, MAPK8IP3, SCAP, MED15, LMNA, NUDC, TGFBRAP1, LZTR1, CDC42BPB, HPS6, RBM10, VCX3A, UPF1, TRAF2,
PRSS29P, ZNF783, RP1-102G20.2, KRTAP10-4, VAC14, CEP250, SMCR8, DGKQ, ZBTB17, ATP2B3, SCRIB, ABL2, ASPHD2, ITGA3, RTL10, MAEA, AP000648.6, NLRP7, JADE2, ATP13A1, DHX37, CEP164, TUBB8P8, SNX8, HSD3B7,
PPP1R15A, PPP1R9B, TRMT2A, TPSP2, TRIM8, USP20, DHX38, NIBAN2, RAB11FIP5, MFSD12, AKT1, PGS1, RABEP2, NCOR2, FRMD8, ZNF324, PNLDC1, HMGB1P26, MAP4K4, RP11-700F16.2, SNAPC4, PPP6R1, ZNF746, AP5B1, OGFR,
HNRNPUL2-BSCL2, DLG5, GCN1, VCX, DPP3, KLHL36, STARD13, DRAP1, ADCY7, RECQL5, FOXJ1, STIP1, SEPTIN9, JAM3, ZNF205, CDH15, SNPH, CD82, LONP1, PLEC, KATNIP, PLXNB2, TRIO, PLEKHA6, ARHGEF1,
PLIN3, NRXN2, DIDO1, RNF103-CHMP3, KDM5C, STARD3, SH3BP5L, SERINC4, IFFO1, ITGB5, CCDC187, FADS3, E4F1, GOLGA3, KRT78, CC2D1B, CIR1P2, DUSP4, CCAR2, PORCN, FBF1, CUL7, CLCN7, PES1, AC226119.4,
AP5Z1, TXLNA, GALNT9, CCR7, PROSER2, VPS37B, SUN2, FTSJ3, AMDHD2, CTSZ, OR7E11P, PRR30, SERPINC1, MYO1C, PPP1R18, AC114814.2, MUM1, AMBRA1, MAFG, KIF7, PLCD1, EDC4, RIC8A, RRP1, ZNF282,
UNC93B1, IFITM10, UCK2, ITPR3, TBC1D2, ZNF317, ZFP41, ANXA6, CLPTM1L, MTND4P24, ASAP2, MVP, WASHC2C, CIC, ALDH3B1, LRPAP1, BRMS1, ARAP1, PACSIN2, ACTL10, INTS1, CDK5R1, RETREG2, ZBTB46, SIPA1L3

Transcription factor: ZNF646 (zinc finger protein 646)
